Congenital hemivertebra
Homo sapiens, DisGeNET, all sources

UMLS: C0265677
Class: Congenital Abnormality

Score 0.1 to 0.3 (44):
TBX6, GLI3, JAG1, ATRX, DVL1, DVL3, FANCB, FZD2, MYH3, ROR2, SIX6, ORC1, POR, PTCH1, RAP1A, RAP1B, SON, SOX2, TBX2, KDM6A, WNT5A, WNT7A, KMT2D, IKBKG, CDK10,
PTCH2, KYNU, SEMA3E, WASHC5, EBP, DLL3, PUF60, SH2B1, CCDC22, MBTPS2, SUFU, TMCO1, CHD7, INPP5E, TBC1D24, HES7, RIPPLY2, B3GLCT, MESP2

Score below 0.1, mostly text-mined (5):
- CD6 (CD6 molecule)
- CD38 (CD38 molecule)
- MNX1 (motor neuron and pancreas homeobox 1)
- LFNG (LFNG O-fucosylpeptide 3-beta-N-acetylglucosaminyltransferase)
- SHH (sonic hedgehog signaling molecule)
